Organism: Homo sapiens
Source: Harmonizome dataset DGIdb Drug Targets 2026
Set type: drug
Association: protein-drug associations by data aggregation and curation
Measurement: association by data aggregation

Genes (7):
P2RY13 HSPA8 TRPM4 P2RY11 P2RY6 P2RY1 P2RY12

Gene set: ADP
A purine ribonucleoside 5'-diphosphate having adenine as the nucleobase. (Chemical Entities of Biological Interest Ontology, CHEBI_16761)
Link: https://dgidb.org/results?searchType=drug&searchTerms=ADP
